Organism: Homo sapiens
Source: miEAA, miRPathDB WikiPathways mature

microRNAs (62):
- hsa-miR-124-3p
- hsa-miR-1268a
- hsa-miR-1268b
- hsa-miR-1296-5p
- hsa-miR-1301-3p
- hsa-miR-132-3p
- hsa-miR-133b
- hsa-miR-142-5p
- hsa-miR-143-3p
- hsa-miR-144-5p
- hsa-miR-145-5p
- hsa-miR-146a-5p
- hsa-miR-148a-3p
- hsa-miR-152-3p
- hsa-miR-15b-5p
- hsa-miR-181a-5p
- hsa-miR-182-5p
- hsa-miR-188-5p
- hsa-miR-18a-5p
- hsa-miR-196b-3p
- hsa-miR-199a-5p
- hsa-miR-200a-3p
- hsa-miR-200b-3p
- hsa-miR-203a-3p
- hsa-miR-205-5p
- hsa-miR-2054
- hsa-miR-224-5p
- hsa-miR-27a-3p
- hsa-miR-29b-1-5p
- hsa-miR-3157-3p
- hsa-miR-323a-3p
- hsa-miR-34a-5p
- hsa-miR-3661
- hsa-miR-371b-3p
- hsa-miR-378a-3p
- hsa-miR-3936
- hsa-miR-422a
- hsa-miR-4253
- hsa-miR-4261
- hsa-miR-433-3p
- hsa-miR-4519
- hsa-miR-452-5p
- hsa-miR-4632-3p
- hsa-miR-4643
- hsa-miR-4675
- hsa-miR-4741
- hsa-miR-4789-5p
- hsa-miR-483-3p
- hsa-miR-5089-3p
- hsa-miR-541-5p
- hsa-miR-543
- hsa-miR-550a-3p
- hsa-miR-574-3p
- hsa-miR-585-3p
- hsa-miR-590-5p
- hsa-miR-631
- hsa-miR-663a
- hsa-miR-6862-5p
- hsa-miR-7-5p
- hsa-miR-708-5p
- hsa-miR-7114-5p
- hsa-miR-9-3p

microRNA set: Envelope proteins and their potential roles in EDMD physiopathology
